Organism: Candida albicans SC5314
Source: Gene Ontology annotations
Aspect: molecular function
Evidence codes: IBA biological aspect of ancestor; IDA direct assay; ISS sequence or structural similarity

Genes annotated directly (3):
- PLC1 (phosphatidylinositol phospholipase C): enables, IBA
- FGR22 (Fgr22p): enables, ISS PMID:11378898
- PLC2 (Plc2p): enables, IDA PMID:11378898; ISS PMID:11378898

GO term: phosphatidylinositol-4,5-bisphosphate phospholipase C activity
Catalysis of the reaction: a 1,2-diacyl-sn-glycero-3-phospho-(1D-myo-inositol-4,5-bisphosphate) + H2O = 1D-myo-inositol 1,4,5-trisphosphate + a 1,2-diacyl-sn-glycerol + H+.
Identifier: GO:0004435
Synonyms: 1-phosphatidylinositol-4,5-bisphosphate phosphodiesterase activity; phosphatidylinositol-4,5-bisphosphate phospholipase C-type activity
Parent terms: is a C-type glycerophospholipase activity
